# 3-hydroxyisobutyrate dehydrogenase activity

Organism: Candida albicans SC5314
Source: Gene Ontology annotations
Aspect: molecular function
Evidence codes: IBA biological aspect of ancestor

Catalysis of the reaction: 3-hydroxy-2-methylpropanoate + NAD+ = 2-methyl-3-oxopropanoate + NADH + H+.

Genes annotated directly (1):
- HPD1 (Hpd1p): enables, IBA

Identifier: GO:0008442
Parent terms: is a oxidoreductase activity, acting on the CH-OH group of donors, NAD or NADP as acceptor
